decreased protein localization to actomyosin contractile ring
Schizosaccharomyces pombe, PomBase single-locus phenotype annotations

A cell phenotype observed in the vegetative growth phase of the life cycle in which the localization of a protein to the actomyosin contractile ring is decreased.

Identifier: FYPO:0002699
Synonyms: decreased protein localisation to actomyosin contractile ring; decreased protein localization to actomyosin contractile ring during vegetative growth; decreased protein localization to actomyosin contractile ring involved in mitotic cytokinesis; decreased protein localization to cytokinetic contractile ring; decreased protein localization to mitotic contractile ring; reduced protein localization to actomyosin contractile ring
Parent terms: is a abnormal protein localization to actomyosin contractile ring
Child terms with annotated genes: decreased protein localization to actomyosin contractile ring during mitosis (8); decreased protein localization to actomyosin contractile ring, with protein mislocalized to cytoplasm (1)

Genes whose perturbation gives this phenotype (21):
- myo52 (myosin type V): myo52delta (deletion, microscopy) PMID:16772338
- ppb1 (calcium-dependent serine/threonine protein phosphatase calcineurin catalytic subunit Ppb1): ppb1delta (deletion, microscopy) PMID:30332655
- ain1 (alpha-actinin): ain1-L2-R5E (amino_acid_mutation, Not assayed or wild type, microscopy) PMID:32892625; ain1-L2-R5A (amino_acid_mutation, Not assayed or wild type, microscopy) PMID:32892625; ain1deltaCH1 (partial_amino_acid_deletion, Not assayed or wild type, microscopy) PMID:28338873; 1 more
- rng8 (protein Rng8): rng8delta (deletion, microscopy) PMID:24798735
- nod1 (protein Nod1): nod1delta (deletion, microscopy) PMID:23966468; nod1(1-209) (partial_amino_acid_deletion, Not assayed or wild type, microscopy) PMID:23966468; nod1(1-328) (partial_amino_acid_deletion, Not assayed or wild type, microscopy) PMID:23966468
- cdc12 (cytokinetic formin Cdc12): cdc12-P31A (amino_acid_mutation, Not assayed or wild type, microscopy) PMID:25688133; cdc12-delta24-36 (partial_amino_acid_deletion, Not assayed or wild type, microscopy) PMID:25688133
- blt1 (ubiquitin domain-like protein Blt1): blt1delta (deletion, microscopy) PMID:24790095; blt1delta (deletion, microscopy) PMID:31041892
- rng2 (IQ motif containing GTPase activating protein): rng2-CHD (partial_amino_acid_deletion, Not assayed or wild type, microscopy) PMID:38041816; rng2-pdeltaIQ (partial_amino_acid_deletion, Not assayed or wild type, cell growth assay) PMID:23615450; rng2-D5 (amino_acid_mutation, Not assayed or wild type, microscopy) PMID:19713940
- cdc15 (F-BAR domain protein Cdc15): cdc15deltaSH3 (partial_amino_acid_deletion, Not assayed or wild type, microscopy) PMID:31591131; cdc15deltaSH3 (partial_amino_acid_deletion, Not assayed or wild type, microscopy) PMID:26132084; cdc15-27D (amino_acid_mutation, Not assayed or wild type, microscopy) PMID:20603077; 5 more
- spa2 (GTPase-activating protein): spa2-P191A (amino_acid_mutation, Not assayed or wild type, microscopy) PMID:25428987
- gef2 (RhoGEF Gef2): gef2delta (deletion, microscopy) PMID:31041892; gef2delta (deletion, microscopy) PMID:23966468
- rng9 (protein Rng9): rng9delta (deletion, Other) PMID:24798735
- naa25 (NatB N-acetyltransferase complex regulatory subunit Naa25): naa25delta (deletion, microscopy) PMID:20807799
- myp2 (Myo3-like myosin II heavy chain myp2): myp2delta (deletion, microscopy) PMID:11069761; myp2delta (deletion, microscopy) PMID:34613787; myp2-S469V (amino_acid_mutation, Not assayed or wild type, microscopy) PMID:26092938; 1 more
- myo2 (myosin II heavy chain myo2): myo2-E1 (amino_acid_mutation, Not assayed or wild type, microscopy) PMID:34613787
- imp2 (F-BAR domain protein Imp2): imp2(C) (partial_amino_acid_deletion, Not assayed or wild type, microscopy) PMID:26776521; imp2-lipid-7A (amino_acid_mutation, Not assayed or wild type, microscopy) PMID:26776521; imp2delta (deletion, microscopy) PMID:36287824
- exo70 (exocyst complex subunit Exo70): exo70delta (deletion, microscopy) PMID:16772338
- pxl1 (paxillin-like protein Pxl1): pxl1delta (deletion, microscopy) PMID:30332655; pxl1deltaLIM1,2,3 (partial_amino_acid_deletion, Not assayed or wild type, microscopy) PMID:30332655; pxl1deltaLIM3 (partial_amino_acid_deletion, Not assayed or wild type, microscopy) PMID:30332655; 1 more
- cdc4 (myosin II light chain cdc4): cdc4-8 (amino_acid_mutation, Not assayed or wild type, cell growth assay) PMID:23615450
- rlc1 (myosin II regulatory light chain Rlc1): rlc1delta (deletion, microscopy) PMID:19029336
- aip1 (actin cortical patch component Aip1): aip1delta (deletion, cell growth assay) PMID:25451933

Further genes annotated to more specific terms (4):
- arc1 (ARP2/3 actin-organizing complex WD repeat subunit Sop2)
- arp3 (ARP2/3 actin-organizing complex actin-related protein subunit Arp3)
- clp1 (Cdc14 family protein phosphatase Clp1)
- sds23 (protein sds23)
